Gene list: PMC7447191-res-127-727-s005.xlsx-GENES KRAS UP MEKi DOWN-User ID
Species: Homo sapiens
Database: Enrichr library Rummagene signatures
Study: PMC7447191
Set type: gene sets mined from supplementary tables of open-access papers
Resource: https://rummagene.com/

Labelled up (145):
- ADAMTS4 (ADAM metallopeptidase with thrombospondin type 1 motif 4)
- APLN (apelin)
- ARPC5L (actin related protein 2/3 complex subunit 5 like)
- ASAH2 (N-acylsphingosine amidohydrolase 2)
- ATAD3A (ATPase family AAA domain containing 3A)
- ATAD3B (ATPase family AAA domain containing 3B)
- ATAD3C (ATPase family AAA domain containing 3C)
- BCL2A1 (BCL2 related protein A1)
- BMS1 (BMS1 ribosome biogenesis factor)
- CCND1 (cyclin D1)
- CCT2 (chaperonin containing TCP1 subunit 2)
- CCT4 (chaperonin containing TCP1 subunit 4)
- CCT6A (chaperonin containing TCP1 subunit 6A)
- CDC42EP3 (CDC42 effector protein 3)
- CDKN2A (cyclin dependent kinase inhibitor 2A)
- CDKN2B (cyclin dependent kinase inhibitor 2B)
- CHST2 (carbohydrate sulfotransferase 2)
- CORO2B (coronin 2B)
- CYCS (cytochrome c, somatic)
- DHX37 (DEAH-box helicase 37)
- DNAAF2 (dynein axonemal assembly factor 2)
- DPF3 (double PHD fingers 3)
- DUSP1 (dual specificity phosphatase 1)
- DUSP4 (dual specificity phosphatase 4)
- DUSP5 (dual specificity phosphatase 5)
- DUSP6 (dual specificity phosphatase 6)
- EBNA1BP2 (EBNA1 binding protein 2)
- EGR1 (early growth response 1)
- EIF2S1 (eukaryotic translation initiation factor 2 subunit alpha)
- EIF3A (eukaryotic translation initiation factor 3 subunit A)
- EIF3J (eukaryotic translation initiation factor 3 subunit J)
- EIF4A1 (eukaryotic translation initiation factor 4A1)
- EIF4B (eukaryotic translation initiation factor 4B)
- ESM1 (endothelial cell specific molecule 1)
- F2RL1 (F2R like trypsin receptor 1)
- FAM107B (family with sequence similarity 107 member B)
- FGF16 (fibroblast growth factor 16)
- FOS (Fos proto-oncogene, AP-1 transcription factor subunit)
- FZD8 (frizzled class receptor 8)
- GART (phosphoribosylglycinamide formyltransferase, phosphoribosylglycinamide synthetase, phosphoribosylaminoimidazole synthetase)
- GBA2 (glucosylceramidase beta 2)
- GEMIN5 (gem nuclear organelle associated protein 5)
- GNL2 (G protein nucleolar 2)
- GPR157 (G protein-coupled receptor 157)
- GPR3 (G protein-coupled receptor 3)
- GPR4 (G protein-coupled receptor 4)
- GRPEL1 (GrpE like 1, mitochondrial)
- HAS3 (hyaluronan synthase 3)
- HBEGF (heparin binding EGF like growth factor)
- HMGA2 (high mobility group AT-hook 2)
- HNRNPAB (heterogeneous nuclear ribonucleoprotein A/B)
- HSP90AB1 (heat shock protein 90 alpha family class B member 1)
- HSP90AB3P (heat shock protein 90 alpha family class B member 3, pseudogene)
- IMP3 (IMP U3 small nucleolar ribonucleoprotein 3)
- INPP5F (inositol polyphosphate-5-phosphatase F)
- IPO5 (importin 5)
- IPO7 (importin 7)
- ISG20L2 (interferon stimulated exonuclease gene 20 like 2)
- IVNS1ABP (influenza virus NS1A binding protein)
- JAG1 (jagged canonical Notch ligand 1)
- JUN (Jun proto-oncogene, AP-1 transcription factor subunit)
- KPNB1 (karyopherin subunit beta 1)
- LAMC2 (laminin subunit gamma 2)
- MAK16 (MAK16 homolog)
- MAP2K3 (mitogen-activated protein kinase kinase 3)
- MARCHF3 (membrane associated ring-CH-type finger 3)
- MCMBP (minichromosome maintenance complex binding protein)
- METTL1 (methyltransferase 1, tRNA methylguanosine)
- MMP1 (matrix metallopeptidase 1)
- MPHOSPH6 (M-phase phosphoprotein 6)
- MTAP (methylthioadenosine phosphorylase)
- MYADM (myeloid associated differentiation marker)
- MYO1B (myosin IB)
- NEIL2 (nei like DNA glycosylase 2)
- NIFK (nucleolar protein interacting with the FHA domain of MKI67)
- NIP7 (nucleolar pre-rRNA processing protein NIP7)
- NIPAL1 (NIPA like domain containing 1)
- NOP2 (NOP2 nucleolar protein)
- NOP58 (NOP58 ribonucleoprotein)
- NR2C2AP (nuclear receptor 2C2 associated protein)
- NR4A1 (nuclear receptor subfamily 4 group A member 1)
- PALM2AKAP2 (PALM2 and AKAP2 fusion)
- PDCD11 (programmed cell death 11)
- PES1 (pescadillo ribosomal biogenesis factor 1)
- PFKFB3 (6-phosphofructo-2-kinase/fructose-2,6-biphosphatase 3)
- PGAM5 (PGAM family member 5, mitochondrial serine/threonine protein phosphatase)
- PINX1 (PIN2 (TERF1) interacting telomerase inhibitor 1)
- PMM2 (phosphomannomutase 2)
- PNMA2 (PNMA family member 2)
- PNO1 (partner of NOB1 homolog)
- PNP (purine nucleoside phosphorylase)
- POLR3E (RNA polymerase III subunit E)
- POLR3H (RNA polymerase III subunit H)
- PPRC1 (PPARG related coactivator 1)
- PRSS1 (serine protease 1)
- PRSS2 (serine protease 2)
- PRSS3 (serine protease 3)
- PRSS3P2 (PRSS3 pseudogene 2)
- PTRH2 (peptidyl-tRNA hydrolase 2)
- PUS1 (pseudouridine synthase 1)
- PUS7 (pseudouridine synthase 7)
- PWP1 (PWP1 homolog, endonuclein)
- RABEPK (Rab9 effector protein with kelch motifs)
- RAN (RAN, member RAS oncogene family)
- RCC1 (regulator of chromosome condensation 1)
- RCL1 (RNA terminal phosphate cyclase like 1)
- RGS2 (regulator of G protein signaling 2)
- RIOK1 (RIO kinase 1)
- RNASEH1 (ribonuclease H1)
- RRP1 (ribosomal RNA processing 1)
- RUVBL1 (RuvB like AAA ATPase 1)
- SAMD5 (sterile alpha motif domain containing 5)
- SEH1L (SEH1 like nucleoporin)
- SERBP1 (SERPINE1 mRNA binding protein 1)
- SET (SET nuclear proto-oncogene)
- SETSIP (SET like protein)
- SLC1A5 (solute carrier family 1 member 5)
- SLC25A19 (solute carrier family 25 member 19)
- SLC43A3 (solute carrier family 43 member 3)
- SLC45A4 (solute carrier family 45 member 4)
- SLC4A7 (solute carrier family 4 member 7)
- SLC7A1 (solute carrier family 7 member 1)
- SMTN (smoothelin)
- SMURF2 (SMAD specific E3 ubiquitin protein ligase 2)
- SPRY2 (sprouty RTK signaling antagonist 2)
- STARD13 (StAR related lipid transfer domain containing 13)
- STIP1 (stress induced phosphoprotein 1)
- SYNCRIP (synaptotagmin binding cytoplasmic RNA interacting protein)
- TAMM41 (TAM41 mitochondrial translocator assembly and maintenance homolog)
- TCP1 (t-complex 1)
- TFAM (transcription factor A, mitochondrial)
- TNFRSF10A (TNF receptor superfamily member 10a)
- TNFRSF10B (TNF receptor superfamily member 10b)
- TNFRSF10C (TNF receptor superfamily member 10c)
- TNFRSF10D (TNF receptor superfamily member 10d)
- TRIB1 (tribbles pseudokinase 1)
- TWNK (twinkle mtDNA helicase)
- UAP1 (UDP-N-acetylglucosamine pyrophosphorylase 1)
- UBIAD1 (UbiA prenyltransferase domain containing 1)
- URB2 (URB2 ribosome biogenesis homolog)
- UTP14A (UTP14A small subunit processome component)
- UTP14C (UTP14C small subunit processome component)
- WDR4 (WDR4 tRNA N7-guanosine methyltransferase non-catalytic subunit)
- YRDC (yrdC N6-threonylcarbamoyltransferase domain containing)
- ZNF670 (zinc finger protein 670)
